GO term: spermatocyte division
Species: Canis lupus familiaris
Database: Gene Ontology annotations
Description: The meiotic divisions undergone by the primary and secondary spermatocytes to produce haploid spermatids.
Identifier: GO:0048137
Synonyms: spermatocyte cell division
Parent terms: is a cell division; part of spermatogenesis
Aspect: biological process
Evidence codes: IEA electronic annotation

Genes annotated directly (1):
- TCAIM (T cell activation inhibitor, mitochondrial): involved in, IEA
